GO term: mitotic sister chromatid separation
Species: Candida parapsilosis CDC317
Database: Gene Ontology annotations
Description: The process in which sister chromatids are physically detached from each other during mitosis.
Identifier: GO:0051306
Synonyms: mitotic sister chromatid resolution; sister chromatid separation during mitosis
Parent terms: is a chromosome separation; is a mitotic cell cycle process; part of mitotic sister chromatid segregation
Aspect: biological process
Evidence codes: IEA electronic annotation

Genes annotated directly (2):
- CDC23 (anaphase promoting complex subunit): acts upstream of or within, IEA
- CPAR2_500790 (anaphase promoting complex subunit): acts upstream of or within, IEA
